Gene list: antidepressants
Species: Homo sapiens
Database: Harmonizome dataset GeneRIF Biological Term Annotations
Set type: biological term
Association: gene-biological term associations from literature-supported statements describing functions of genes
Measurement: association by literature curation

Genes (21):
ACHE, BCHE, BDNF, CREB1, CRHR1, CYP2C19, FKBP5, FZD6, GNB3, HTR2A, HTR2C, LEP, NR3C1, ORM1, PTGS2, RGS4, SLC6A2, SLC6A4, SMPD1, ST8SIA1, TACR1
